# mitotic sister chromatid cohesion, centromeric

Organism: Gallus gallus
Source: Gene Ontology annotations
Aspect: biological process
Evidence codes: IBA biological aspect of ancestor; IEA electronic annotation

The cell cycle process in which centromeres of sister chromatids are joined during mitosis.

Genes annotated directly (4):
- LOC424111 (uncharacterized LOC424111): involved in, IBA
- NAA50 (N(alpha)-acetyltransferase 50, NatE catalytic subunit): involved in, IEA
- SGO1 (shugoshin 1): involved in, IBA
- SGO2 (shugoshin 2): involved in, IBA

Identifier: GO:0071962
Synonyms: centromeric mitotic sister chromatin cohesion; mitotic sister chromatid cohesion at centromere; sister chromatid cohesion at centromere at mitosis
Parent terms: is a mitotic sister chromatid cohesion; is a centromeric sister chromatid cohesion
